Gene list: nomo1
Organism: Homo sapiens
Source: Harmonizome dataset GeneRIF Biological Term Annotations
Set type: biological term
Association: gene-biological term associations from literature-supported statements describing functions of genes
Measurement: association by literature curation
NODAL modulator 1. This gene encodes a protein originally thought to be related to the collagenase gene family. This gene is one of three highly similar genes in a region of duplication located on the p arm of chromosome 16. These three genes encode closely related proteins that may have the same function. The protein encoded by one of these genes has been identified as part of a protein complex that participates in the Nodal signaling pathway during vertebrate development. Mutations in ABCC6, which is located nearby, rather than mutations in this gene are associated with pseudoxanthoma elasticum (PXE). [provided by RefSeq, Jul 2008] (NCBI Entrez Gene Database, 23420)

Genes (3):
- NOMO1 (NODAL modulator 1)
- H19 (H19 imprinted maternally expressed transcript)
- MIR675 (microRNA 675)
